Transcription factor: ZNF286B (zinc finger protein 286B (pseudogene))
Species: Homo sapiens
Database: ChEA3 tissue library, brain
Content: genes co-expressed with the factor in samples of this tissue

Co-expressed genes (300):
ZNF286A STMN1 OR2M3 SLC5A1 TMEM33 KLHL28 TOB1 MAP1B MYLKP1 CNOT9 DPYSL2 RPS3AP50 LSM12 MCOLN3 POGLUT1 NFIA TCF23 CASP2 ETNK1 CSNK1A1 SRSF6 WTAP PDE6A RP4-635E18.9 CYSLTR2
SOX11 PTBP2 EYS BCL11A RBM4 RP11-749H20.3 MTPAP ADNP TRA2A TOR1AIP2 RND3 PARP15 CATSPERB DNAJB7 GGT6 H3-3B BTBD18 C1orf56 MAPK1IP1L ARHGAP15 SRSF10 ANKRD10 ANKLE1 NFIB SULT2A1
TECRL RP11-490K7.4 MDM4 RDH16 THRAP3 HSD17B2 CREB5 PHIP CABP4 DYNAP AC133644.3 THUMPD1 ZNF518B ALPK1 GTF2IP7 HEATR4 LDHAL6CP RP11-455G16.1 POTEC ARID2 NIBAN3 TPH2 ARRDC3 OCLN RP11-646I6.3
RP11-307A17.2 LRRC74B CTD-2554C21.2 CTCFL AKR1B15 IAH1 EIF4E GALR1 RP11-286N22.8 DELEC1 AKAP13 ZC3H11D LINC02898 ASB4 SLC22A25 NECTIN4 USP3 CFAP69 LCLAT1 CCL28 SOX4 FAM76A EFCAB3 MZB1 RC3H1
FOXG1 SACK1F TNFRSF9 KCNA7 HTRA4 MORF4L1 TEX35 SLFN12L CPN2 F2RL3 ESR2 LY9 ZNF969P AP002962.1 XRRA1 ARX BAG4 SARNP HTN1 TMEM236 TCF4 FAM110B MDS2 SRSF3 PAFAH1B2
DCLRE1C AL365202.1 NUDT19 GSG1 FBXO48 SUCLG2P4 HCAR1 RP1-76C18.1 LCOR TRIM31 LYL1 RP5-1000K24.2 SGPL1 DAAM1 RP11-568K15.1 TRAPPC3L IKZF3 C4BPB ADH4 CIROZ ADGRE2 ARF6 TUBA1A ACSM2A SBNO1
CKS2 RP11-515E23.1 AGO1 ZNF451 NXNL2 SPANXN1 SPATA6L MYOM3 M1AP LILRA2 RP11-460G11.2 CAPZA1 AMD1P4 OLA1P3 ACSM2B SAR1A RP11-572P18.1 MMS22L RUNX1T1 TRPC1 CASP14 ERO1A MR1 PAN3 TFF2
AC008072.1 TTC39C PTEN MIDEAS MCOLN2 ZNF292 SHISAL2A LINC01347 MRPL42 LINC00680 EYA3 POGZ NOX5 HELB RP11-203I2.2 RP11-386I23.1 COLEC11 RPL17P50 CYP4F11 KIR3DX1 EIF4EP1 TMSB15A RP11-153M7.3 ACTR3C GMEB1
GABPB2 G6PC1 TSC22D2 PABPC1P11 ST8SIA6 SLC30A2 FKBP7 MEFV SPN NDUFV2 UGT2A1 PSMB5 ZC2HC1A KRT75 BCL11B REXO1L1P CLK1 PPP6R3 INO80D PTGIR MLLT11 SSBP2 INSL6 MIER1 INSR
MTF2 FYB2 LRRC57 GADL1 CRX KCNRG NHSL1 CCDC38 PTPRVP ACVR2A AEBP2 REST SKIL SET LDLRAD1 RAP2C TMEM154 RP11-369K16.1 ZNF814 SMPD4P1 CLEC4C TLCD2 TMEM45B NAV1 TIGD1
SYNE2 TRIM59 HNRNPH1 EEF1A1P6 MIA2 HMCN2 DUOX2 IYD CYSLTR1 TPTE2P2 RANBP10 ZNF662 CEP95 XKR5 IDO2 KLF8 MPPED2 GSDMA TGFBR1 TLK1 USHBP1 TMPRSS4 RO60 C12orf60 CA5B
GGNBP1 TCAF2 SEC14L6 ZFP14 RP11-484L7.2 AC156455.2 RAD52 GIPR CTTN GDNF UBE2G1 DEDD ELOVL6 ANAPC15 TCAM1P TMEM209 APELA NPAP1 KAT6B STRN3 STON2 SFTPB ITK CTC-359D24.3 AGO3
